# ErbB signaling pathway

Organism: Mus musculus
Source: miEAA, miRPathDB WikiPathways mature

microRNAs (2):
mmu-miR-135a-2-3p, mmu-miR-143-3p
